GO term: determination of stomach left/right asymmetry
Species: Bos taurus
Database: Gene Ontology annotations
Description: Determination of the asymmetric location of the stomach with respect to the left and right halves of the organism.
Identifier: GO:0071909
Parent terms: is a determination of digestive tract left/right asymmetry; part of stomach development
Aspect: biological process
Evidence codes: IEA electronic annotation

Genes annotated directly (1):
- NPHP3 (nephrocystin 3): involved in, IEA
